Gene set: OVSAHO
Species: Homo sapiens
Database: Harmonizome dataset CCLE Cell Line Gene Mutation Profiles
Description: Human ovarian carcinoma cell line from serous papillary adenocarcinoma. (BRENDA Tissue and Enzyme Source Ontology, BTO_0003502)
Set type: cell line
Association: gene-cell line associations by mutation of gene in cell line
Measurement: gene mutation by hybrid capture sequencing

Genes (88):
AAK1 ABCA3 ACACB ADAM28 ADGRG4 ALPK1 ASPH ATP13A5 AURKC BMP2K C1QTNF12 CACNB2 CDK11B CDK14 CDK2 CDKL3 CDKN1B CHIC2 CLTCL1 COQ8A CREB3L2 CSF1R DGKB EDN1 EGF
EPHA6 ETV1 FANCD2 FLI1 FN1 FOXP1 GRIA3 GUCY2C HNF1A HSP90B1 IL21R ILK ITGB1 KAT6B KLK7 LMTK1 LRRC7 MAF MAML2 MAML3 MAP2K1 MAP3K10 MAP3K14 MAP3K5 MAPK14
MAPKAPK3 MSH3 MYLK NCAM1 NCOA3 NEK3 NPR1 NPRL2 NR1H2 NSD1 NUP214 PAX3 PDE4DIP PIK3C2A PIK3C2B PRKCA PRKDC ROBO2 RPTOR SLK SRPK2 SS18 STAT1 STK31 STK4
TET2 TGFB2 TLK1 TMEM123 TNK2 TNN TP53 TRIM33 TRPS1 TTN TYK2 UNC79 VEGFC
